# STP1 (Stp1p)

Organism: Saccharomyces cerevisiae
Source: TFLink, small- and large-scale evidence

Targets (701):
ORT1, YFH1, MMS2, RTA1, ATO2, DPP1, BAP2, CUP1-2, MTC6, UBP9, UIP3, CWC21, MCM1, HSP26, COS2, COT1, GPX2, TOS4, PPT1, YRA2, OSH7, TSL1, ATP19, UTR4, MRP8,
TPO4, AMD2, SPO75, CRC1, UBC7, SCM4, ATR1, SUR1, LYS1, GAS1, VID24, ERO1, GIM5, MPC1, EEB1, PRM7, MET10, MCD4, ZDS2, ROY1, GLY1, DER1, ALG1, JEM1, CPR6,
ALD2, PHD1, PRY3, PML39, GDH2, LCL3, HMO1, ZRT1, RPS7B, BIO5, SPT5, ORM1, HEM3, ECL1, CLB5, OM14, LYS20, FMP45, YCK1, MET28, AMA1, PHO5, HO, COS3, MCH5,
SSF1, SVS1, DBP7, UGA4, DIC1, LEU2, AME1, MCR1, BAT2, IRC4, TPO1, YPT10, REC104, JNM1, SPO20, PIK1, FMP23, CUP1-1, MET3, VHT1, BNA5, PET18, GYL1, TAF14, VMS1,
RPL7A, SGS1, RPL30, MAE1, OPI10, RPS4A, WHI2, HIS4, YPS6, SPS4, HPF1, VCX1, HHF1, CFD1, IRC10, PHO89, VHR2, VPS63, YAP5, FIT1, HEM4, HMF1, SSY1, PBA1, ADD37,
MAP1, EMI2, SCW10, PMT6, RPS31, CMK2, CLB6, MRPL33, POR2, MSS1, MSA1, CPA1, NAR1, DCN1, GRX1, IMD4, MOT3, SRX1, PHM8, RFA1, VPS28, YAP1801, DIG1, BNA2, CPR8,
HSP30, TRM112, RCF2, RRT1, COX5A, BAP3, CAF130, OPT1, RCR1, FOL3, DIP5, GCN4, RPL36B, TIR4, ASE1, FAA1, LYS14, CDC28, HIS5, ASG7, YAP7, GAD1, RPB11, COG3, NPR2,
GEF1, MIG3, RVS161, MTF1, CYT1, UTP9, GIS3, TVP23, SIM1, RTT109, WSC3, SCP1, MET22, MMT2, LSP1, LSM2, EUG1, BAT1, PUT2, IKS1, NDT80, CAR2, TIR1, NUP84, SED1,
MCH4, ENA5, CIS3, FCY21, VPS30, IMD3, NOP7, SHU2, FRM2, PAI3, MMP1, KRE1, SPC2, RBD2, MPC2, GLK1, ARK1, FRE8, PRB1, RPC11, SOL1, GDH3, MAL33, CIT3, HEM12,
PHO11, GIP1, FMP27, RPA135, OAC1, YBP1, WBP1, FUI1, SPG5, BET2, SAM2, ISU2, HER2, YRF1-5, SPC29, CSE2, YET3, MCA1, CHO2, NDC1, TIS11, RPL11A, PRP3, RPA34, POP7,
ZWF1, CWP2, DBR1, TAT2, GSP2, ARG4, SHP1, SRS2, ABF2, TDH1, LSB1, ENV11, RPN5, MZM1, NRG1, FAA2, MIC26, NVJ1, TSC10, CAB1, SRL1, SCS7, ARG2, URA4, THI2,
PBI2, TIR3, FIG2, TPO2, ARO9, INH1, POM33, GPI15, COX12, YRF1-6, FMP33, DIM1, ARN1, HES1, IRC15, SKI2, MMR1, YPS3, MMS4, RHO3, MET5, ECM1, RPO41, PUT1, TY1A-DR1,
CRP1, STP1, SEN1, COS4, AIM14, YEA4, PUN1, PPH3, SGA1, OXR1, TMT1, ADD66, ARC35, TAF8, LEE1, ISM1, YOP1, JHD2, PIN2, DAL3, ALP1, THI72, FIT2, ATG41, AGA2,
RSM28, PHM6, ARO10, HOC1, IRC23, ANR2, MOH1, QCR6, RDS1, RCR2, PIL1, TY4B-P, GPI13, YPS1, VPS17, SPG4, ATG40, ATP7, XBP1, PIR5, DAL1, MED11, PAP2, MET1, FMP16,
MLS1, SRN2, PRP22, YAP1, RCN2, INN1, PAU1, YUR1, SPL2, RPL6A, RAD57, GLR1, UGP1, HMS2, AIR1, RTC3, ERC1, YBT1, OPY1, RPS23B, MDH2, DBP5, SML1, ARP6, AAC3,
HHT1, ATG34, EAR1, VTC3, PTK1, IPT1, THI73, PEX32, YMC1, PHO84, ARG80, RPS6A, IRC18, HIS7, MBF1, TMA10, MTR10, PSF1, GIC2, ECM23, SAP155, FTH1, ALD5, COX6, GPD1,
SDC25, DFM1, AKR1, YPT6, ICT1, AAD16, SPO12, DAL80, PLB1, LDB17, HTA2, PRE5, SUR2, SFB3, THI7, IPK1, ATG17, YFT2, GAL7, FMP46, PET20, DIA1, COS5, JLP1, ZRT2,
YOX1, GND2, ALT1, HPA3, PHO12, AAD10, IRA2, DID4, UBC4, DOS2, MET2, RPL32, ERG11, GNP1, CHA1, TAT1, SCT1, STF2, MXR1, EIS1, COQ11, PRM15, SAM4, CIT1, DAN1,
HHO1, PUG1, AKR2, TGS1, OAZ1, IES6, RPS25B, MSC2, GRX3, COS12, KDX1, STE5, MLP1, MSO1, MUP1, PDC6, FIT3, NET1, ERG20, YGP1, PAN5, TIM21, GDA1, LDS2, KTR2,
GYP7, ARG7, SYM1, BMS1, OCA6, MTQ2, MOT2, SEC53, LSM3, BUD3, GSH1, BIO4, BUD8, NQM1, VMR1, DAL5, CKS1, YIP3, BCY1, ORC3, TOP2, EXO70, HMRA2, RTS3, AGP1,
KCC4, VTS1, RHO2, RCK2, GSC2, SIL1, TOA1, PHO8, HTB1, SER33, FAU1, DCP1, ART10, SKI6, FRE3, PRP11, VPS9, ORM2, YRF1-4, PPM2, OSW2, GRX5, BOP2, PRY2, CSN9,
TOS2, GDT1, SIS1, CLB1, BFR1, CRG1, RPN10, CCC2, SRT1, RNR2, COS1, SPI1, PET100, DBP2, SCY1, TMA20, HEM13, RRI2, MYO3, TRM13, GVP36, ICY1, TMS1, SCS2, CUE1,
PRM4, GAT2, CCZ1, LIN1, SMT3, AZR1, FAR1, DAL4, ARN2, COX7, SMB1, EMC5, THI11, ELO1, HMX1, AQR1, QDR2, AYR1, RRT5, SDH3, RPL36A, SUL2, ROT1, MIC27, MMF1,
TOS6, SEA4, SSO1, MPD1, AIM17, MID1, MST28, GCV1, VMA4, BIO3, ARG1, CRM1, LHS1, HTB2, FES1, RPL29, SOL4, NDE1, ATG8, ADE1, UPF3, UBX6, RSB1, PEX5, THI20,
ECM9, BUB2, MIH1, SWI5, RPL16A, PDR17, TPS1, HTA1, GAL4, YHB1, OCH1, CDC21, VPH2, SSU1, YET2, CTF19, GID8, BNA4, HOM3, CYS4, MAK32, MET6, QDR3, EST1, CDC50,
ENB1, AQY1, RPI1, DDR48, AGP2, HFD1, BDF2, RFC5, GAS3, SIT1, TY1B-DR1, CNN1, TAF7, PYC1, BPT1, HXT3, PCL1, COS6, MSH5, SRL4, NAM2, ERG26, MRX10, VRG4, RPS27A,
LEU1, LOC1, RPM2, ARA1, LIP1, EDC2, VMA7, SIC1, STR3, STB4, BUL1, OCA4, CYB2, EMP47, SWI1, TIR2, GDH1, RNR1, MET14, UME6, CTL1, PNC1, PCL5, ATG26, CWC22,
CLD1, KRE6, SFK1, ALT2, ATO3, AGA1, CUP2, SPT16, MDY2, ULI1, CSH1, IME1, RFA2, INO1, HSP42, PLP1, HXT5, GPH1, ATG31, KIN1, GDE1, IGO1, GPG1, GYP5, GRX8,
AMS1
